# Breast_Lee10_184genes

Organism: Homo sapiens
Source: GeneSigDB
Tissue: Breast
Study organism: Human
Platform: affy_U133A
Source paper: PMID 20068086, ST1-51

Supplementary Table 1:The list of 184 biomarkers for training a COXEN gene expression model for
cyclophosphamide.

Genes (177):
ADGRL1, ADH1A, AGO2, AKAP3, AL603926.1, ALDH1B1, ATP1A1, ATP6V1A, ATP6V1C1, AZIN1, BCAP31, BCL2L2, CALCR, CASC3, CBFB, CCDC181, CCNF, CEP170B, CEP290, CES2, CHD9, CIAPIN1, CNGA3, CNKSR2, CPN1,
CRLF3, CSNK2A2, CTCF, CTNND1, CYP1A1, CYTH3, CYTIP, DAAM1, DDX28, DGAT1, DGCR2, DHODH, DHX9, DIP2A, DNAJC7, DOCK2, DRC3, DYRK4, E2F4, EDC4, ELAC2, EMC2, EP400, EPHB4, ERAL1,
ERGIC3, ESPL1, FAM169A, FAM193A, FAM216A, FANCA, FANCG, FEM1C, FMNL1, FNBP1L, FOXE1, FUCA1, GDPD5, GFUS, GPAA1, GRK4, GSN, HIRIP3, HNRNPA1, HNRNPC, HPRT1, HSPA4, IFI30, IFNAR1, INHBB,
INPP4B, ITGB4, ITPKC, JAM3, KARS1, KATNB1, KHDRBS1, KIF11, KIF14, KLF4, LAD1, LANCL1, LGALS3, LRRC37A, LSM6, LSR, MAN1C1, MED1, MPHOSPH6, MPHOSPH9, MRPL28, MST1R, MYL6B, NAE1, NAP1L1,
NCAPD2, NCKIPSD, NFATC3, NPAS2, NR2F6, NSD2, NSL1, NUCB1, NUP93, OPRK1, OXCT1, PAXIP1, PCDH1, PDIA5, PDPN, PFAS, PHLPP2, PKIA, PLOD1, PNPLA4, POLR2K, PPP1R12A, PRELP, PRKCSH, PRSS22,
PSEN1, PSMB10, PSMD7, PTK6, PTPRC, PWP1, RAD51C, RAG2, RAN, RBL2, RP11-16F15.1, RP11-317N8.2, RP11-546D6.2, RPL6, RPN1, RPN2, RPP30, RRBP1, SAT1, SCCPDH, SERPINH1, SFPQ, SMARCD1, SMARCE1, SNRPF,
SNURF, SNX2, SPAG5, ST7, STAT5B, TAF15, TAF1A, TAGLN3, TASOR, TCN1, TCTA, TERT, TICAM1, TMED10, TMEFF1, TMEM59, TOP2A, TP63, TRADD, TRAT1, TSPAN9, TUBA1A, TYMS, UBC, UST,
XK, ZNHIT3
